haltere morphogenesis
Drosophila melanogaster, Gene Ontology annotations

The process in which the anatomical structures of a haltere are generated and organized.

Identifier: GO:0048735
Parent terms: is a imaginal disc-derived appendage morphogenesis; is a post-embryonic appendage morphogenesis; part of haltere disc morphogenesis; part of haltere development
Aspect: biological process
Evidence codes: IMP mutant phenotype

Genes annotated directly (2):
- ap (apterous): involved in, IMP PMID:25840432
- hth (homothorax): involved in, IMP PMID:16778079
